microRNA set: C16orf46
Species: Homo sapiens
Database: miEAA, NPInter mature

microRNAs (15):
hsa-miR-3117-3p hsa-miR-181c-3p hsa-miR-3119 hsa-miR-3140-3p hsa-miR-651-5p hsa-miR-181b-5p hsa-miR-137-3p hsa-miR-181a-3p hsa-miR-4299 hsa-miR-1262 hsa-miR-649 hsa-miR-3169 hsa-miR-181d-5p hsa-miR-657 hsa-miR-573
